# Regulation of Heart Morphogenesis (GO:2000826)

Organism: Homo sapiens
Source: Enrichr library GO Biological Process 2026
Set type: genes annotated to a Gene Ontology biological process
Resource: http://www.geneontology.org/

Genes (9):
ROBO1, ROBO2, BMP2, DKK1, BMP4, POU5F1, GATA5, MESP1, SMO
